clathrin-cargo adaptor activity
Candida parapsilosis CDC317, Gene Ontology annotations

Bringing together a cargo protein with clathrin, responsible for the formation of endocytic vesicles.

Identifier: GO:0035615
Synonyms: clathrin adaptor activity; clathrin-associated adaptor activity
Parent terms: is a cargo adaptor activity
Aspect: molecular function
Evidence codes: IEA electronic annotation

Genes annotated directly (2):
- CPAR2_208730 (uncharacterized protein): enables, IEA
- CPAR2_203120 (uncharacterized protein): enables, IEA
